Organism: Mus musculus
Source: MSigDB 2026.2.Mm, Mammalian Phenotype Ontology

Members (15):
Mtf1, Sirt6, Fancc, Chd2, Tigar, Smc1a, Ercc4, Atmin, Pole4, Prkdc, Trp53bp1, Fan1, Fen1, Aktip, Atr

Set: MP_INCREASED_CELLULAR_SENSITIVITY_TO_ALKYLATING_AGENT_INDUCED_CELL_DEATH
greater incidence of cell death following exposure to agents that cause DNA damage via the addition of alkyl groups to any or all of the bases of DNA
Exact source: MP:0008402
